microRNA: hsa-miR-186-5p
Species: Homo sapiens
Database: DIANA-TarBase v9

Targets supported by CLASH (13):
ZNF512B, METTL21A, AGBL3, ACTL8, RBM10, RPL29, SRSF11, DDX21, PRKAB2, STARD8, GOLGA7, PTPMT1, DBN1

Targets supported by CLASH, HITS-CLIP, PAR-CLIP (5):
GATAD2B RANBP2 RBFOX2 TLN1 USP9X

Targets supported by CLASH, PAR-CLIP (7):
BTF3L4, BUB1, EEF2, KMT2C, PDCD5, SNX6, TCP1

Targets supported by Chimeric fragments (2):
- FAM171B (family with sequence similarity 171 member B)
- EFR3B (EFR3 homolog B)

Targets supported by Chimeric fragments, HITS-CLIP, qCLASH (1):
- CAND1 (cullin associated and neddylation dissociated 1)

Targets supported by HITS-CLIP (753):
TBCCD1, SALL1, FOXA1, STXBP5L, GABRB3, IFNAR2-IL10RB, BLOC1S2, GANAB, KMT5B, ENSG00000287694, GFRA1, SCAP, ENPP4, ERBB4, TMED8, NFASC, MPP3, SMARCA1, OSBPL6, SLC2A13, MICAL3, LHFPL5, HECA, HECTD2, SCARF1,
LONRF3, RHOB, EGR3, PIEZO2, FIG4, TOMM34, INA, CCT7, DUSP6, PRTG, EPB41L4B, COG3, SAMD4A, C1QBP, INPP5F, SRSF5, ELOVL5, KIAA0232, FEM1B, G6PD, PDGFA, PRPF6, CCDC186, CTTNBP2, PALLD,
RAPH1, ALDH6A1, GLI3, PSMC2, ARHGEF4, G3BP1, ANP32E, ARMC8, PRPF38B, HYOU1, FAR1, CLHC1, MOSPD2, EXOC1, PPP4R2, TBPL1, DOK6, NEUROG2, FAAP24, HSPE1-MOB4, SYNJ2BP-COX16, CREB3L1, SETD1B, ARHGDIB, RAP2C,
CFAP97, ZIC5, PLRG1, USH2A, GREM1, MRPS18B, TUBGCP4, HERC1, OSBPL8, C1QTNF3-AMACR, PCMTD1, MTFR1L, DNAJB14, SIK3, C6orf136, DENND4A, BRINP3, JAG1, DAAM1, FBXO16, SLC71A1, RUSF1, ENSG00000258677, CKAP5, PDLIM5,
ANK2, ACTR1B, UNC5C, BACE1, ENSG00000283761, ENSG00000285779, AARS1, TBR1, ADCY2, COL4A5, SLC6A6, GARNL3, UTRN, MAGI2, PEG10, SCN1B, MEN1, FOSL1, PTPRD, MCM6, LYPLA2, FBXO33, QKI, SLC1A3, PFKFB4,
GIT2, S100PBP, ZNF532, RBM41, SMPD3, TLCD4, ZBTB39, AKAP9, NAA60, HARBI1, VAMP7, LPCAT2, TTC17, AFF2, PPP2CA, ASIC4, RCN1, RMI1, AQR, SNX16, RELCH, PDS5B, SLC32A1, UBN2, B3GAT3,
CAB39, CMPK1, TTC3, GRM5, ENSG00000288640, UBE2D1, LRRC7, MEF2A, LIN7C, STXBP6, COPS4, FLT1, TSPAN6, XRN2, CHL1, EIF5, QSOX1, HIVEP3, GNAL, SCYL2, ZNF106, PHF21A, FUT8, FNBP1L, NEMF,
EDEM3, KDM6A, ATP5MF-PTCD1, PAPSS2, PI4KA, MED23, RNF141, DTNA, HNRNPH1, GABRB2, CRAMP1, TMEM161B, PLXDC2, ZFP36L2, TRAPPC8, ORC5, VKORC1L1, GLIPR1, SBDS, TSPOAP1, ATM, COL3A1, SAR1A, FNIP1, ZDHHC2,
TJP1, ASTN1, SORT1, STRBP, KIF21A, ARL8B, ENSG00000273088, POLDIP2, PITPNM1, MTREX, XBP1, PHF14, ENSG00000274944, NBR1, CHD8, SOCS4, JAZF1, MPC1, PLPP6, ADGRL2, IPO5, MTCH2, PTK2, SLC9A2, HERC2,
NUDCD2, URB1, ENOX1, KIF20A, FGFR1OP2, DST, PHKB, HIVEP1, PDE3A, AKR7A2, SLC12A2, KCNB2, STXBP1, ZNF362, CAMK2A, ASB7, BCS1L, SAMHD1, RYR3, DPY19L3, FNTB, RPS6KC1, KIF2A, FGF14, C8orf34,
ATF3, SAMD4B, MIDEAS, AMACR, CYTH2, PLEKHM3, EPB41L2, VAV3, SCARB2, SART3, NVL, PRKAR2B, CDC5L, SYS1-DBNDD2, FIP1L1, CCDC138, SRGAP2, RANBP9, BRIP1, MICAL2, RNFT2, EDIL3, NDN, TMEM35A, SLC6A1,
TEP1, RGMB, SYNE1, UBE4B, HAS2, WDR5, ITPR1, SPTAN1, NRP1, SUCLG2, CALD1, ENSG00000290315, SNAP91, NF1, DVL2, DAP3, HYCC2, ZFYVE16, ARL1, NRXN3, PAPOLG, KIF13A, ENC1, FBH1, GREB1,
RUNDC3B, HMBOX1, KANK2, ZNF608, TTC14, BRWD1, KCNG3, CTDSPL, GPR137C, SLC20A1, YTHDC1, CHSY1, ANXA7, BPNT2, TCAIM, HEXD, PIKFYVE, TOP2B, ATP11A, EPHA3, ERCC6L2, SPIN4, SLC2A3, IER3IP1, ENSG00000289791,
PSMA5, RNF4, RALGAPB, DCHS1, QDPR, PIK3CB, WDR75, ZIC2, CNOT1, TULP4, MAGI1, MYO9B, TLCD4-RWDD3, ZBTB34, NOMO3, ENSG00000261147, PNN, HDAC9, LRRC4, NRIP1, CADPS, DENND2D, WASHC4, HUWE1, TRANK1,
WBP11, HSPA14, PTTG1, KCNJ3, EFNA5, CTTNBP2NL, USF1, ELMOD2, FNBP4, DCX, ZNF280D, ODR4, GRB10, PPIL1, TNFSF15, ALG8, ANKHD1, RCHY1, ZNF319, FAM89A, SIX4, DMXL1, ANKS1B, DDX3Y, MFSD6,
SARS1, MYO1C, TOX, ATRNL1, SLC5A3, DDX18, PPIH, LIMCH1, MYO9A, YAP1, GAS2L3, SMYD4, KTN1, SEMA7A, PCF11, HIC2, MAP3K2, VWDE, SELENOW, FKBP15, TMOD1, EEF2KMT, PARD3, FAM117B, SLC35A2,
SCCPDH, EIF4E3, ARMCX1, SLC25A13, ERC1, KIAA1549L, NAP1L4, UTP18, COPG1, ANK3, AKAP5, H1-5, CHD4, FBXL17, SSBP3, ENSG00000283228, EN1, SYN1, TMEM243, ZC3H7A, DYNC1H1, ACACB, ULK1, EPB41L3, BAG2,
KBTBD2, CHST1, PIGG, S100A4, CNOT7, DARS1, LRRC49, USP34, BAG5, RBL1, MAPRE3, TRMT6, MYCBP, PGM1, ADGRV1, EXOC4, TSPAN13, SCHIP1, SEC24A, KDM7A, NEDD4, ARB2A, RBM28, ABCC4, MYH10,
PROSER1, GPCPD1, SIAH2, ENY2, ZC2HC1A, HINFP, PRC1, DOP1B, RPUSD4, ENSG00000267618, ADAMTS8, KIF5C, TTN, ELOVL7, TMEM163, SLC30A6, GPR37, KLHL8, SEC11C, BAG6, ANKHD1-EIF4EBP3, GABARAPL1, EIF3D, GABBR2, MAP2,
NMT2, ATXN2, MKKS, FAM169A, RPA3, PPP4C, ZYG11B, ENSG00000285238, MCTP1, HSP90AA1, NRDC, TMX2-CTNND1, TBC1D4, GARS1, ATRN, RNGTT, GLS, CADM4, CCDC117, SRP68, SRPK1, CDC42BPA, HTATIP2, TRIQK, HMGB3,
YARS1, SPTY2D1, EML4, CADM2, UBE2B, ABCB10, TUG1, ATP11B, ATXN2L, GIGYF2, MMP2, PARVA, TBC1D19, RUFY3, PIGK, PHTF2, CSRNP3, PITRM1, RBM14-RBM4, GSTO2, NCKIPSD, GTPBP10, SEMA6D, GSKIP, SEC24D,
AKAP1, NPC1, PCNX2, PRKAA2, ADCY1, HSPH1, QTMAN, SV2B, SESN1, BAZ1A, TMF1, KHDRBS3, ATP1A3, ASCC3, DLX1, ZHX3, BTRC, ENSG00000111780, GOLGB1, EXT1, CNTNAP4, BAP1, PRRC2A, DYNC1LI1, DSTYK,
DRD1, ECT2, SGMS2, GPN3, CPT1A, AMER1, GPBP1, VPS13A, RGPD1, FAIM2, SLC6A15, STK39, VMA21, SLC29A1, PDS5A, TBCEL, PTPRE, RAP2A, UBA1, ANXA1, FAM114A2, SC5D, CPSF6, DNAJC21, HNRNPA2B1,
FBXW11, CSTA, SCAF8, EPS15, RPS6KA3, DHX36, SESN3, CLK1, EIF3J, FBXL20, ZW10, FZD3, CHP1, FANCM, NUP155, CHURC1-FNTB, CANX, DDHD2, MAPKAP1, NYAP2, ELOVL6, ARHGEF9, KBTBD6, NDC1, DCBLD1,
PTPRF, AGL, CD47, GNAI1, ZNF503, AIMP1, SYP, IFRD1, KCNC2, AC025283.2, ATP6V0A2, KHNYN, JPH4, PPM1D, MMAA, CUL5, TRIM39, YIPF1, KLHL3, ZNF644, PCLO, KRTCAP2, SPECC1, MBLAC2, ARHGAP21,
RIOK3, C2CD5, TDRD7, GRIA3, PNMA8C, RALGAPA1, DDX3X, PAN2, PODXL, CCNG1, COP1, ENSG00000262526, MRS2, LONRF1, PARP8, GPR107, TRPM6, PEAK1, PDGFC, MAPK8, LRIG3, SNAPC3, TMEM120A, MFF, LZTFL1,
ZC3H12C, UVSSA, MLIP, ID4, HEY1, HSPA12A, CREG2, USP6NL, ADGRL3, ANLN, PTCD2, FBXO30, XRN1, PRDX6, SLITRK4, FAM8A1, COPB1, CWF19L1, CEMIP2, TTBK2, DDB1, RFX5, ARV1, DNAJC10, WDR17,
FRMD5, SLF2, TFE3, LMAN1, GPM6A, SMAD2, NEGR1, QSER1, CADPS2, CEP15, TUFT1, EIF3B, SCG3, OTX1, CRNKL1, VAPA, ZBTB10, RNF214, TTC21B, SLC24A2, PIK3R4, ARL6, TIA1, USP24, SLC35F3,
IFNAR2, UBR1, CA2, CDC42SE1, MKNK1, COPG2, GATC, SLC25A16, RIMS4, EED, ACSL3, ETV6, GPSM2, AP4E1, SERPINE2, TMX2, SRSF8, RPEL1, PNISR, MAP1LC3B, MAPKAPK5, RANBP10, MLLT10, FRS2, ATR,
CCPG1, FARP1, CLSTN2, ZMIZ1, RGS7BP, C4orf46, GPALPP1, FAT3, ZNF626, MTF2, HCN1, DENND2C, DLG5, SEC63, TPP1, NOL4L, UNC80, XYLT1, CPNE9, SPTSSA, MAP4K4, ENSG00000285505, BHLHE41, ENSG00000282278, PEX13,
NUP107, COL4A1, TDP2

Targets supported by HITS-CLIP, PAR-CLIP (459):
ABCA1 ABHD2 ACACA ACSL4 ACTR3 ADAM10 ADAR ADIPOR2 AFF4 AGO1 AGO3 AHCYL1 AKAP12 AKIRIN1 AMOTL2 ANKFY1 ANKIB1 ANKRD17 AP1G1 AP3M1 APH1A API5 APP ARCN1 ARF6
ARHGAP12 ARHGAP5 ARL5B ASH1L ASXL2 ATAD2B ATAD5 ATP11C ATP13A1 ATP1A1 ATP2B1 ATP5F1B ATP6V0D1 ATP6V1B2 ATP6V1G1 ATP9A ATXN1L B4GALT5 BAZ2A BBX BCAP31 BCL9 BLMH BLTP1 BMP2K
BMPR2 BPTF BTBD3 BTF3 C1GALT1 C6orf62 CACNA2D1 CACUL1 CAD CALM1 CAMSAP1 CCND1 CCT6A CDC50A CDK17 CDK5R1 CDS2 CELF1 CEP44 CERS2 CERS6 CHD9 CHEK1 CIPC CLIC4
CLINT1 CLTC CMIP CNEP1R1 CNOT6 CNTROB COPRS CPEB2 CPSF7 CREBRF CRIM1 CRTAP CSDE1 CSE1L CTDSPL2 CTNND1 CYB561 CYLD DAG1 DBNDD2 DCAF10 DCP1A DCUN1D4 DDHD1 DENND5B
DHCR24 DIP2B DLG1 DNAJC2 DOCK4 DOP1A DSEL DSP DYRK1A E2F7 EHF EIF4G1 EIF4G2 ELP2 EPN2 EPRS1 ESCO1 FAF2 FAM135A FAM199X FAM241A FBN1 FBXO21 FBXO22 FBXO8
FBXW7 FER FERMT2 FHIP2A FHL1 FMR1 FNDC3B FOXJ3 FOXN2 FOXN3 FRAS1 FRYL FZD6 G3BP2 GABARAP GALNT3 GARRE1 GASK1B GIGYF1 GLCCI1 GMFB GMPS GNAI3 GNAQ GNB1
GOLGA4 GPATCH8 GRB2 GRPEL2 GTF2A1 GTF2H1 H2BC4 HACD2 HBP1 HECTD1 HELZ HERC4 HIF1A HIPK1 HIPK2 HIPK3 HMGA2 HNRNPA0 HNRNPR HOOK3 HSPA13 HSPA1B HTT IGSF3 IP6K1
IPO7 IQCJ-SCHIP1 JARID2 KAT5 KDM1A KDM5B KDM6B KLF9 KLHL11 KPNA1 KPNA3 KPNB1 LAMP2 LAPTM4A LATS1 LHFPL2 LIMS1 LIN9 LNPEP LPAR1 LRP12 LRP2 LRPPRC LSM14A MACF1
MAP1B MAP4K3 MAPK6 MAPRE1 MARCKS MBNL1 MBNL2 MED13 MED13L MED24 MED28 MEST MET MGA MGST3 MICU3 MIS12 MLEC MMADHC MMGT1 MMS22L MN1 MOB4 MON2 MRPL15
MRPL47 MRPS17 MYCBP2 NAA15 NAP1L1 NARS1 NBAS NBEAL1 NCAPD2 NCAPG2 NCOA3 NDRG3 NECAP1 NEK7 NF2 NFAT5 NFE2L1 NIPA2 NME1 NME1-NME2 NR1D2 NRAS NT5E NUP153 NUP205
OGA OGFOD1 PANK3 PARP6 PBDC1 PBRM1 PCNX4 PDCD10 PDE10A PDIK1L PDK3 PDLIM1 PFKFB3 PGK1 PHAF1 PHC3 PHF12 PHF3 PHF6 PHF8 PHIP PHLDA3 PIAS1 PICALM PIK3CA
PIM3 PKN2 POGZ PPIB PPIP5K2 PPP1CB PPP1CC PPP3CA PPP6R3 PPTC7 PRKAA1 PRKACB PRKCB PRKDC PRMT5 PRPF8 PSEN1 PSME4 PTEN PTGES3 PTPN11 PUM1 PUM2 PURA PURB
QRICH1 RAB3GAP1 RAB6A RABGGTB RAPGEF2 RBM26 RBM33 RC3H2 RCOR1 REEP3 REEP5 REV3L RFFL RICTOR RIF1 RIT1 RNF11 ROCK2 RPL36AL RPS6KB1 RSBN1L SACS SAE1 SAMD8 SBNO1
SCAMP1 SCD SCN8A SCYL1 SDC1 SEC14L1 SEC16A SEC23A SEC62 SENP2 SEPHS2 SERP1 SETD5 SH3RF1 SLC16A1 SLC17A5 SLC25A3 SLC39A1 SLC4A7 SLC71A2 SLK SLMAP SMARCA5 SMARCAD1 SMARCD1
SMARCD2 SMG1 SNX12 SNX13 SNX18 SNX27 SOX11 SOX9 SP1 SP3 SPEN SPRED1 SPRED2 SRPK2 SRSF7 SSH2 ST7 STAG1 STAM STK4 STX12 STYX SUZ12 TAF15 TASOR
TASOR2 TBC1D14 TBL1XR1 TCF12 TEAD1 TENT4A TENT4B TENT5C TET2 TET3 TFRC TGFBR2 THAP12 TIPARP TMED10 TMED2 TMEM245 TMEM41B TNKS2 TNPO1 TOP1 TPP2 TRIB1 TRIM24 TRIO
TRIP12 TRPC1 TRPS1 TSC22D2 TSHZ1 TSPYL2 UBE2D3 UBE2E2 UBE2K UBE2W UBE3C UBR4 UBR5 UBXN6 UGCG UGP2 UHMK1 UPF2 USP1 USP10 USP38 USP46 USP7 VANGL1 VCP
VCPIP1 VMP1 VPS45 WAC WDFY1 WDR7 WDR70 WIPF2 WNK1 WNK3 YLPM1 YPEL5 YTHDF2 YTHDF3 YWHAZ ZBTB20 ZBTB4 ZBTB41 ZBTB5 ZBTB7A ZC3H15 ZDHHC18 ZFAND5 ZHX1 ZKSCAN1
ZNF212 ZNF281 ZNF282 ZNF462 ZNF639 ZNF652 ZNF66 ZNF680 ZWILCH

Targets supported by HITS-CLIP, PAR-CLIP, qCLASH (4):
DCBLD2, MT-CYB, VPS26A, YY1

Targets supported by HITS-CLIP, qCLASH (3):
- TXNIP (thioredoxin interacting protein)
- UBE2Q2 (ubiquitin conjugating enzyme E2 Q2)
- USP32 (ubiquitin specific peptidase 32)

Targets supported by Luciferase Reporter Assay (1):
- NCSTN (nicastrin)

Targets supported by Luciferase Reporter Assay, Western Blot, qPCR (1):
- CSNK2A1 (casein kinase 2 alpha 1)

Targets supported by PAR-CLIP (1882):
AAAS, AAK1, ABCC1, ABCC10, ABCC3, ABCE1, ABHD10, ABHD13, ABHD17B, ABI1, ABI2, ABL1, ABL2, ACADVL, ACAP2, ACAT2, ACHE, ACOX1, ACP1, ACP2, ACSL1, ACTB, ACTG1, ACTR6, ACVR1,
ACVR2B, ADCK2, ADD1, ADGRG6, ADGRL1, ADIPOR1, ADNP, AEBP2, AEN, AFF3, AGGF1, AGO2, AGO4, AGPAT1, AGPAT3, AGPAT5, AGRN, AHNAK, AHR, AK2, AKAP10, AKAP11, AKT1, AKT1S1, AL157392.5,
ALCAM, ALDH3A2, ALG11, ALKBH1, ALX1, ALYREF, AMFR, AMPD2, ANAPC16, ANKRD12, ANKRD26, ANKRD40, ANKRD44, ANKRD50, ANKRD52, ANKS1A, ANO5, ANP32A, ANP32D, ANTXR1, AOC3, AP1AR, AP1S1, AP1S2, AP2A2,
AP3S1, AP4B1, AP5S1, APBB2, APEX1, APLP2, APOOL, APPL1, AREL1, ARF1, ARF3, ARFGAP2, ARFGEF1, ARFGEF2, ARFIP2, ARHGAP11A, ARHGAP29, ARHGAP32, ARHGAP33, ARHGAP35, ARHGDIA, ARHGEF12, ARID1A, ARID1B, ARID3A,
ARID4B, ARIH1, ARIH2, ARL13B, ARL4C, ARL6IP1, ARL6IP6, ARL8A, ARMC1, ARMC5, ARMCX2, ARNT, ARPC4, ARPP19, ARRB2, ARRDC3, ASIC1, ASPH, ASPM, ATAD1, ATAD2, ATF6, ATF7, ATF7IP, ATG101,
ATG14, ATL2, ATP13A3, ATP2A2, ATP5F1A, ATP5MC1, ATP5PF, ATP6V1A, ATP6V1H, ATP8B2, ATRX, ATXN1, ATXN7-1, ATXN7L3, AUP1, AURKA, AXL, B2M, B4GALNT1, B4GALNT3, B4GALT1, BACH1, BASP1, BBC3, BBS10,
BCAR1, BCL10, BCL11A, BCL2, BCL2L11, BCL2L13, BCL2L2, BCLAF1, BCOR, BET1, BET1L, BHLHE22, BICD2, BIN1, BIRC3, BIRC6, BLCAP, BLOC1S6, BLTP2, BLTP3A, BMI1, BMPR1A, BNC2, BRD4, BRI3,
BRI3BP, BRPF3, BRWD3, BSG, BTBD7, BTG2, BTK, BUB3, BZW1, C11orf68, C1orf115, C1orf21, C1QTNF6, C2CD3, C2orf69, C2orf76, C3orf38, C3orf52, C5orf15, C5orf24, C6orf89, C8orf76, CACNB3, CALM2, CALU,
CAMK2G, CAMSAP2, CAPRIN1, CAPZA1, CARMIL1, CASK, CASP2, CASP3, CASP8AP2, CASTOR1, CASZ1, CBFA2T2, CBFB, CBL, CBLL1, CBX3, CBX4, CBX5, CBX6, CBX7, CCAR1, CCAR2, CCDC125, CCDC43, CCDC47,
CCDC50, CCDC88A, CCDC92, CCDC93, CCN1, CCNA2, CCND2, CCNE1, CCNE2, CCNG2, CCNJ, CCNL1, CCNT1, CCNT2, CCSER2, CCT2, CCT3, CD226, CD2BP2, CD44, CD46, CD55, CD59, CD79A, CD81,
CD83, CDAN1, CDC23, CDC27, CDC42, CDC6, CDCA7, CDK11A, CDK12, CDK14, CDK16, CDK19, CDK2, CDK5, CDK6, CDKL5, CDKN1A, CDKN1B, CDR2, CDV3, CEBPG, CEBPZ, CEBPZOS, CELF2, CELSR3,
CENPB, CENPF, CENPI, CENPL, CENPO, CEP135, CEP162, CEP85L, CEP95, CFAP20, CFAP263, CFL1, CFLAR, CGAS, CHCHD1, CHD1, CHD3, CHIC1, CHMP2B, CHMP3, CHPF2, CHPT1, CHRAC1, CHST11, CHTF8,
CILK1, CIRBP, CIZ1, CKAP2L, CKAP4, CKB, CKS2, CLASP1, CLCN2, CLDND1, CLMN, CLMP, CLOCK, CLP1, CLSPN, CMTM4, CMTM6, CNBP, CNGA4, CNOT11, CNOT3, CNOT6L, CNOT9, CNP, CNPY2,
CNTNAP1, COBLL1, COL12A1, COL5A2, COL6A1, COLGALT1, COMMD10, COPA, COPS2, COPS3, COPS7A, COPS7B, COPZ1, COQ3, COQ5, CORO1C, COX16, COX20, COX7A2, CPD, CPM, CPNE2, CRB3, CREB1, CREBBP,
CREBZF, CRKL, CRTC1, CRTC2, CS, CSF1, CSF2RB, CSNK1A1, CSNK1A1L, CSNK1E, CSNK1G1, CSNK1G3, CSNK2A2, CSRNP2, CSRP1, CSTF1, CTC1, CTCF, CTDNEP1, CTDSP1, CTDSP2, CTNNBL1, CTSC, CUL7, CUX1,
CWC22, CXADR, CXCL1, CXCL5, CYFIP2, CYP2R1, CYP2U1, CYRIB, DAZAP1, DCAF1, DCAF12, DCAF16, DCAF4L1, DCAF7, DCAF8, DCLRE1B, DCP2, DCUN1D1, DCUN1D3, DCUN1D5, DDAH1, DDB2, DDI2, DDIT4, DDR2,
DDX1, DDX11, DDX17, DDX20, DDX39B, DDX5, DEK, DENND4B, DENND5A, DERL1, DES, DGCR8, DGKH, DHCR7, DHX15, DHX16, DHX29, DHX30, DHX33, DHX9, DIAPH1, DIDO1, DMXL2, DNAJA4, DNAJB12,
DNAJB2, DNAJB6, DNAJC16, DNAJC27, DNAJC3, DNMBP, DOCK10, DOCK5, DOLPP1, DPAGT1, DPH3, DPP8, DPP9, DPY19L4, DPYSL5, DR1, DROSHA, DSCC1, DTD2, DTL, DUSP16, DVL1, DYNC1LI2, DYNC2LI1, DYNLL2,
DYNLRB1, E2F3, E2F4, EAPP, EBNA1BP2, ECE1, ECHDC1, EDC3, EEF1A1, EEF1G, EFCAB14, EFHD2, EFNA4, EGFR, EHBP1, EIF1B, EIF2B3, EIF2B4, EIF3F, EIF3L, EIF4A2, EIF4E, ELAVL2, ELF1, ELF4,
ELK1, ELK4, ELOC, EMC1, EMP3, EMSY, ENAH, ENOX2, ENSG00000254692, ENSG00000260836, ENSG00000263020, ENSG00000284292, ENTPD1, ENTPD7, EOGT, EPAS1, EPC1, EPHA2, ERAL1, ERAP1, ERBB3, ERBIN, ERF, ERG28, ERGIC2,
ERI1, ERI2, ERO1A, ERVK3-1, ETNK1, ETV3, EXD2, EXOC5, EXOSC9, EXPH5, EXTL2, EXTL3, EYA3, F5, FADD, FAM107B, FAM120A, FAM168B, FAM234B, FAM43A, FAM53C, FAM76B, FANCI, FASTKD5, FAT1,
FBXL19, FBXL3, FBXL5, FBXO28, FBXO32, FBXO42, FBXO45, FBXO9, FBXW2, FBXW4, FCF1, FCGR2B, FCHO2, FGF13, FHIP1A, FICD, FIGN, FIGNL1, FKBP4, FKRP, FLNB, FLOT2, FLVCR1, FNDC3A, FOXG1,
FOXJ2, FOXK1, FOXK2, FOXO1, FOXRED2, FPGT, FRK, FUBP3, FUS, FXR1, FYCO1, FYTTD1, GABPA, GABPB2, GADD45A, GAN, GAREM1, GATAD2A, GATM, GCLC, GCLM, GCN1, GCNT1, GCNT4, GDE1,
GDF11, GET4, GFPT1, GGH, GID8, GINS2, GJA1, GLCE, GLMP, GLRX3, GLYR1, GNA11, GNAS, GNL3, GNL3L, GNPDA1, GNPDA2, GNPTAB, GNS, GOLGA3, GOLPH3, GOLT1B, GOT1, GOT2, GPI,
GPR180, GPRC5A, GRAMD4, GRIN2B, GRK2, GRK6, GTF2A2, GTF2B, GTF2E2, GTF3C4, GTPBP2, GUF1, H2AZ1, H2AZ2, HACD4, HACE1, HAPSTR1, HAUS6, HCFC1, HCN4, HDAC1, HDGFL2, HEPHL1, HERPUD2, HES1,
HEXB, HEXIM1, HIP1, HIRA, HIST1H3B, HLA-DQA1, HLA-DRB1, HLTF, HM13, HMGA1, HMGCR, HMGCS1, HMGXB4, HMOX1, HNRNPA3, HNRNPAB, HNRNPDL, HNRNPH2, HNRNPU, HNRNPUL1, HOMEZ, HOOK1, HOXA1, HOXA11, HOXB4,
HOXB9, HPRT1, HSD3B7, HSP90B1, HSPA8, HSPBP1, HYDIN, IBTK, ICE1, ICMT, ID2, IFI30, IFIH1, IFIT1, IFIT2, IGF1R, IGF2BP2, IGF2BP3, IGF2R, IGHMBP2, IGIP, IGSF8, IK, IKZF2, IKZF4,
IL1B, IL1RAPL1, IL6R, IL6ST, ILF2, ILF3, ILRUN, IMP3, INIP, INO80D, INPP5E, INSIG1, INTS8, IPCEF1, IPO4, IPO8, IPPK, IQCE, IQGAP2, IQGAP3, IQSEC2, IRF2, IRF2BP2, IRF2BPL, IRF4,
ITFG2, ITGA3, ITGA4, ITGA5, ITPR2, ITPRID2, ITPRIP, ITSN2, JMY, JPH1, JPT1, JPT2, JTB, KANK3, KANSL1, KAT2B, KAT8, KATNBL1, KCNC3, KCNH6, KCTD15, KCTD2, KCTD20, KCTD5, KDELR2,
KDM2A, KDM4B, KDM5A, KHDRBS1, KHSRP, KIAA0319L, KIAA0753, KIAA1191, KIAA1549, KIAA1671, KIF1B, KIF1C, KIF3A, KIF3B, KIF5B, KIFAP3, KIRREL1, KITLG, KLF10, KLF16, KLF3, KLF5, KLF7, KLHDC10, KLHL12,
KLHL18, KLHL20, KLHL36, KLHL42, KMT2A, KMT2D, KMT2E, KPNA2, KPNA4, KPNA6, KRT10, KRTCAP3, KYAT3, LAMA5, LAMB3, LAMC1, LANCL2, LARP1, LARP4, LARP6, LASP1, LBR, LCOR, LDAH, LDHB,
LDOC1, LENG8, LGALS3BP, LIFR, LIMA1, LIN28B, LIN52, LIN54, LITAF, LLGL1, LMBR1, LMBRD1, LMNB1, LMNB2, LMO3, LMTK2, LOC128125816, LOC128125822, LONP2, LPIN1, LRCH3, LRP10, LRRC58, LRRC8B, LRRC8C,
LRRN1, LRRN2, LSG1, LSM2, LSM3, LSM8, LSS, LTBR, LTV1, LUC7L2, LUZP1, LY6G5B, LYRM2, LYSMD1, LZTR1, MACC1, MACIR, MACO1, MAEA, MAFK, MAL2, MAML1, MAN2B1, MANBAL, MANF,
MAP2K1, MAP2K7, MAP3K21, MAP3K4, MAP3K7, MAP7D2, MAPK1, MAPK1IP1L, MAPK8IP2, MAPKBP1, MARCHF5, MARCHF6, MARCHF7, MARCKSL1, MARVELD2, MAST2, MAVS, MAZ, MBD2, MBTPS2, MCC, MCFD2, MCL1, MCM2, MCM4,
MDH1, MDM2, MDM4, MDN1, MED1, MED21, MEGF8, METTL14, METTL8, METTL9, MEX3C, MGAT1, MGAT4A, MGAT5, MGAT5B, MGST1, MIB1, MICALL1, MICOS10, MID1IP1, MIEF1, MIER3, MIGA2, MINDY2, MKI67,
MKLN1, MKNK2, MLF2, MLH3, MLYCD, MMACHC, MMD, MMUT, MOB1A, MOB3A, MORF4L1, MOSMO, MPDU1, MPHOSPH10, MPRIP, MPV17L2, MRPL42, MRPL44, MRPL49, MRPL9, MRPS10, MRPS21, MRPS7, MSANTD4, MSH5,
MSH6, MSL1, MSL2, MSMO1, MSN, MSRB1, MT-ND2, MT-ND3, MT1E, MT1G, MT2A, MTAP, MTBP, MTCL1, MTDH, MTF1, MTFR1, MTMR12, MTPN, MTR, MTRF1, MTX2, MTX3, MUC3A, MUSK,
MUTYH, MXD1, MYADM, MYB, MYC, MYCN, MYD88, MYG1, MYH9, MYNN, MYO10, MYO18A, MYO1D, MYOF, MYSM1, NAA16, NAA50, NAB2, NACA, NAE1, NAGA, NANP, NARF, NASP, NAXE,
NBEAL2, NBN, NCAM2, NCAPG, NCDN, NCKAP1, NCOA1, NCOA2, NCR3LG1, NDE1, NDFIP2, NDRG1, NDUFA12, NDUFAB1, NDUFAF4, NDUFAF6, NDUFB11, NDUFB3, NECAP2, NEDD4L, NEMP1, NEMP2, NEO1, NET1, NFATC2IP,
NFATC3, NFIB, NFKBIB, NFKBIZ, NFU1, NFYA, NHSL3, NIPA1, NIPBL, NKRF, NKX3-1, NLE1, NLRP1, NME6, NMT1, NNT, NOAZFP, NOL6, NONO, NOP2, NOPCHAP1, NOTCH3, NPAT, NPEPPS, NPM3,
NPRL3, NR2C2, NR3C1, NR3C2, NR4A2, NRBP1, NRBP2, NRDE2, NRG4, NRROS, NSD1, NSD2, NSD3, NSUN2, NT5C1A, NTNG2, NTRK2, NUAK1, NUCLEOLIN, NUDC, NUDCD3, NUDT19, NUDT21, NUDT4, NUFIP2,
NUP133, NUP160, NUP210, NUP214, NUP43, NUP58, NUP62, NUP85, NUP93, NUP98, OAZ2, OBI1, OCLN, OLFML2A, OMA1, ONECUT2, ORAI3, OSBP, OSGIN2, OSTC, OTUD3, OTUD6B, OTUD7B, OXR1, OXSR1,
P2RX5, P3H3, P4HB, PABPC1, PAFAH1B1, PAFAH1B2, PAGR1, PAICS, PAK2, PAK6, PAM, PAPOLA, PAPOLB, PAQR3, PARP1, PARP11, PARP14, PARVB, PATJ, PATZ1, PBX1, PCBP2, PCCB, PCDH17, PCDHB16,
PCED1A, PCGF3, PCGF5, PCGF6, PCM1, PCMTD2, PCNA, PCNP, PCNX1, PCOLCE, PDCD11, PDCD4, PDE4D, PDE4DIP, PDIA4, PDIA6, PDP1, PDPR, PDZD8, PEA15, PER2, PFN2, PGD, PGGT1B, PHACTR2,
PHACTR4, PHB2, PHC2, PHF1, PHLDA1, PHLPP2, PI4KB, PIGB, PIGM, PIGW, PIK3C2B, PIK3CG, PIK3R1, PIK3R3, PIM1, PIM2, PIN4, PIP4K2C, PIP5K1A, PIP5K1C, PJA2, PKM, PLAC8, PLAG1, PLAGL2,
PLCB3, PLCG2, PLEC, PLEKHB2, PLOD1, PLOD2, PLP2, PLPP3, PLS3, PMF1-BGLAP, PML, PNP, POFUT2, POFUT3, POGK, POGLUT3, POLE, POLE3, POLG, POLR1D, POLR1F, POLR3A, POMP, POSTN, POU2AF1,
POU2F1, POU2F2, PPARD, PPARGC1B, PPHLN1, PPIA, PPIG, PPIL4, PPM1A, PPM1B, PPP1R12A, PPP1R12C, PPP1R15B, PPP1R2, PPP1R37, PPP1R3B, PPP2R1A, PPP2R5D, PPP4R3A, PPP4R3C, PPRC1, PPT2, PRDM1, PRDM16, PRDM2,
PRDX4, PRICKLE1, PRKAG1, PRKD3, PRKX, PRMT2, PRNP, PROSER2, PRPF18, PRPF19, PRPF4, PRR14L, PRR3, PRRC2B, PRRC2C, PRRT3, PRSS23, PRUNE1, PSD3, PSIP1, PSKH1, PSMA4, PSMB1, PSMC3IP, PSMC4,
PSMD11, PSMD6, PSMD7, PSMD9, PSME3, PSMF1, PSRC1, PSTPIP2, PTAR1, PTBP1, PTCD1, PTMA, PTP4A2, PTPN12, PTPN14, PTPN2, PTPN23, PTPN9, PTPRG, PTPRS, PUS3, PXDN, PXN, PYCR1, PYGO2,
PYROXD1, QPCTL, RAB11A, RAB11FIP1, RAB14, RAB18, RAB1A, RAB21, RAB23, RAB2A, RAB3B, RAB3GAP2, RAB5B, RAB8A, RAB8B, RABIF, RAC1, RAD21, RAD23B, RAD51, RALGPS2, RANBP1, RANGAP1, RAP1GAP, RAPGEF6,
RASA3, RASGRP1, RASSF3, RBBP8, RBM12, RBM14, RBM15, RBM18, RBM19, RBM25, RBM4, RBM7, RBPJ, RBSN, RC3H1, RCBTB2, RCOR3, RDH10, RDX, REL, RELA, RELL1, RELN, RER1, RESF1,
REST, RETREG2, REV1, RFC1, RGP1, RGS20, RGS5, RHOA, RHOBTB3, RIC1, RIC8A, RILPL2, RIMOC1, RIMS2, RIMS3, RINT1, RLIM, RMND5A, RNF10, RNF103, RNF123, RNF139, RNF145, RNF146, RNF181,
RNF19A, RNF19B, RNF38, RNF40, RNF41, RNF6, RORA, RPA1, RPF1, RPL15, RPL23, RPL4, RPL5, RPP14, RPRD1A, RPRD1B, RPRD2, RPS12, RPS13, RPS27L, RPS28, RPS29, RPS6KA1, RPS6KA5, RPTOR,
RREB1, RRM2, RRM2B, RRP36, RSF1, RTF1, RTF2, RTTN, RUBCN, RUFY2, RUNX1, RXRB, S100A10, S100A14, S1PR1, SAAL1, SACK1D, SACK1F, SACK1G, SACM1L, SAMD11, SAMD5, SAMD9L, SAMM50, SAT1,
SATB2, SAV1, SCAMP2, SCARA3, SCFD1, SCO1, SDAD1, SDC3, SDC4, SDE2, SDHAF2, SDHB, SDR39U1, SEC22A, SEC61A1, SECISBP2L, SEH1L, SELENOI, SEMA4C, SENP5, SENP7, SEPTIN7, SEPTIN9, SERINC1, SERINC3,
SERPINB9, SERPINH1, SERTAD2, SERTAD3, SESTD1, SET, SETD1A, SETD2, SETD3, SETD7, SF1, SF3B1, SF3B3, SFPQ, SGCE, SGK1, SGK3, SGO1, SGPL1, SGPP1, SH3GL1, SH3PXD2A, SH3RF3, SHANK2, SHCBP1,
SIAE, SIGMAR1, SIN3A, SIPA1L1, SIRPA, SIRT1, SIX2, SKIL, SKP2, SLAIN1, SLC11A2, SLC15A4, SLC16A14, SLC16A7, SLC19A2, SLC1A1, SLC25A19, SLC25A36, SLC25A38, SLC25A46, SLC25A6, SLC26A2, SLC2A12, SLC30A1, SLC33A1,
SLC35A5, SLC35B1, SLC35B2, SLC35B4, SLC35E1, SLC35E3, SLC35F5, SLC35F6, SLC38A1, SLC38A2, SLC39A10, SLC39A6, SLC39A9, SLC3A2, SLC43A2, SLC44A1, SLC45A4, SLC49A4, SLC71A3P, SLC75A1, SLC7A1, SLC7A11, SLFN11, SLTM, SMAD1,
SMAD4, SMAD5, SMAD7, SMARCA2, SMC1A, SMCHD1, SMCR8, SMG7, SMIM10, SMIM13, SMIM15, SMIM19, SMIM8, SMPD4, SMUG1, SMURF2, SNIP1, SNRK, SNRNP200, SNRNP27, SNRPD1, SNRPE, SNRPF, SNTB2, SNUPN,
SNX11, SNX14, SNX17, SNX25, SNX9, SOBP, SOCS5, SOCS6, SOCS7, SON, SOS1, SOX4, SP100, SP4, SP6, SPAG9, SPATA2, SPCS3, SPECC1L, SPG21, SPIN1, SPINDOC, SPOPL, SPPL3, SPRING1,
SPRY1, SPRY2, SPSB1, SPTBN1, SRCAP, SREBF2, SRF, SRM, SRPRB, SRRM1, SRRM2, SRRT, SRSF1, SRSF10, SRSF2, SRSF6, SS18, SSBP4, SSR1, SSX2IP, ST13, ST14, STAG2, STARD3NL, STARD4,
STAT1, STAT2, STAU1, STC2, STIM2, STK10, STK17B, STK3, STK35, STK38, STK38L, STMN1, STMP1, STOM, STRN3, STS, STT3A, STX6, STXBP4, SUB1, SUCLA2, SUMO2, SUN1, SUPT16H, SUPT5H,
SUPT6H, SURF4, SUSD6, SYBU, SYNCRIP, SYNE2, SYNGAP1, SYNGR2, SYPL1, SYT1, SYT4, TAB2, TAB3, TACSTD2, TADA2B, TAF1, TAF4, TAF5L, TAF6, TAF8, TALDO1, TAOK1, TAOK3, TAP1, TBC1D12,
TBC1D22B, TBC1D24, TBC1D9, TBL1X, TBP, TBX3, TCF20, TCF4, TCFL5, TECR, TEF, TENT2, TERF2, TES, TFB1M, TFG, TFPI, TGFB2, TGFBR1, TGFBR3, TGIF1, TGM2, TGOLN2, THAP1, THAP5,
THBS1, THRA, THRAP3, TIAL1, TIGAR, TIMM8A, TIMMDC1, TINAGL1, TJAP1, TLCD3A, TLR5, TLR6, TLX3, TM4SF1, TM7SF3, TM9SF4, TMBIM1, TMBIM6, TMC4, TMED7, TMED9, TMEM107, TMEM123, TMEM131, TMEM167B,
TMEM170A, TMEM171, TMEM184B, TMEM214, TMEM222, TMEM237, TMEM242, TMEM254, TMEM39A, TMEM51, TMEM59, TMEM63A, TMEM63B, TMEM64, TMEM68, TMEM70, TMEM87A, TMOD2, TMPO, TMSB4X, TMTC2, TMTC3, TNFRSF10D, TNFRSF21, TNKS,
TNPO3, TNRC6A, TNRC6B, TNS3, TOB1, TOB2, TOE1, TOMM20, TOP1MT, TOR1AIP2, TOR1B, TOR3A, TP53INP1, TP53INP2, TPBG, TPM4, TPRG1L, TPRN, TPT1, TRA2A, TRA2B, TRAF3, TRAM1, TRAM2, TRAP1,
TRAPPC3, TRIM23, TRIM35, TRIM36, TRIM37, TRIM38, TRIM41, TRIM71, TRIP10, TRMT61B, TRPM7, TRPV1, TRUB1, TSC1, TSC2, TSLIG2, TSN, TSPAN15, TSPAN9, TSPYL4, TSR1, TTI1, TTLL4, TTLL5, TUBB,
TUSC2, TWNK, UBA6, UBAP1, UBB, UBC, UBE2D2, UBE2E1, UBE2G1, UBE2H, UBE2M, UBE2Q1, UBE2R2, UBE2Z, UBE3A, UBE4A, UBQLN2, UBR7, UBTD2, UBTF, UBXN2B, UCK2, UCP2, UGGT1, UHRF2,
ULK2, ULK4, UNC50, UNC5B, UNKL, URB2, USF3, USP12, USP21, USP22, USP25, USP28, USP31, USP37, UST, UXS1, VAMP2, VASH2, VCPKMT, VDAC3, VEGFA, VEZT, VPS18, VPS36, VPS39,
VPS4B, VRK3, VTI1A, VTI1B, WASF2, WASF3, WBP1L, WDCP, WDR1, WDR13, WDR20, WDR26, WDR33, WDR36, WDR44, WDR76, WDR77, WDR82, WEE1, WFS1, WIPF3, WIPI1, WIPI2, WIZ, WNT10A,
WTAP, WWTR1, XKR8, XPO4, XPO7, XPOT, XPR1, YAF2, YIPF2, YME1L1, YOD1, YPEL2, YRDC, YTHDF1, YWHAB, YWHAG, YWHAH, ZBED6, ZBTB21, ZBTB37, ZBTB38, ZBTB43, ZBTB6, ZC3H13, ZC3H14,
ZC3H18, ZC3HAV1, ZC4H2, ZCCHC2, ZCCHC4, ZDHHC21, ZDHHC23, ZDHHC6, ZDHHC9, ZFAND3, ZFAT, ZFHX3, ZFP36, ZFP36L1, ZFP90, ZFR, ZFTA, ZFYVE21, ZKSCAN5, ZMAT3, ZMYM5, ZMYM6, ZMYND11, ZMYND8, ZNF12,
ZNF121, ZNF142, ZNF148, ZNF180, ZNF217, ZNF225, ZNF227, ZNF24, ZNF254, ZNF263, ZNF264, ZNF280B, ZNF317, ZNF365, ZNF37A, ZNF385A, ZNF395, ZNF410, ZNF426, ZNF44, ZNF451, ZNF460, ZNF497, ZNF543, ZNF544,
ZNF547, ZNF548, ZNF576, ZNF586, ZNF606, ZNF609, ZNF616, ZNF619, ZNF623, ZNF627, ZNF678, ZNF700, ZNF714, ZNF718, ZNF724, ZNF730, ZNF740, ZNF746, ZNF772, ZNF787, ZNF805, ZNF827, ZNF91, ZNF92, ZNF99,
ZNFX1, ZNRF1, ZNRF2, ZNRF3, ZRANB1, ZXDB, ZZZ3

Targets supported by PAR-CLIP, qCLASH (10):
- CDH1 (cadherin 1)
- EIF1AX (eukaryotic translation initiation factor 1A X-linked)
- EREG (epiregulin)
- MT-CO1 (mitochondrially encoded cytochrome c oxidase I)
- NUCKS1 (nuclear casein kinase and cyclin dependent kinase substrate 1)
- PACS1 (phosphofurin acidic cluster sorting protein 1)
- PLK2 (polo like kinase 2)
- SF3B2 (splicing factor 3b subunit 2)
- SMARCC1 (SWI/SNF related BAF chromatin remodeling complex subunit C1)
- XRCC5 (X-ray repair cross complementing 5)

Targets supported by qCLASH (30):
- ADAMTS12 (ADAM metallopeptidase with thrombospondin type 1 motif 12)
- ANKRD13C (ankyrin repeat domain 13C)
- CUL3 (cullin 3)
- DAZ2 (deleted in azoospermia 2)
- DOCK1 (dedicator of cytokinesis 1)
- FPGT-TNNI3K (FPGT-TNNI3K readthrough)
- GK5 (glycerol kinase 5)
- HNRNPM (heterogeneous nuclear ribonucleoprotein M)
- IGFBP3 (insulin like growth factor binding protein 3)
- INTS2 (integrator complex subunit 2)
- KLF11 (KLF transcription factor 11)
- MT-ATP6 (mitochondrially encoded ATP synthase 6)
- MT-ATP8 (mitochondrially encoded ATP synthase 8)
- MT-ND4 (mitochondrially encoded NADH dehydrogenase 4)
- MT-ND5 (mitochondrially encoded NADH dehydrogenase 5)
- NECTIN3 (nectin cell adhesion molecule 3)
- NHP2 (NHP2 ribonucleoprotein)
- PDCD6IP (programmed cell death 6 interacting protein)
- POLRMT (RNA polymerase mitochondrial)
- PSMA2 (proteasome 20S subunit alpha 2)
- RAB32 (RAB32, member RAS oncogene family)
- RGPD5 (RANBP2 like and GRIP domain containing 5)
- SMU1 (SMU1 DNA replication regulator and spliceosomal factor)
- SPCS2 (signal peptidase complex subunit 2)
- SPTLC3 (serine palmitoyltransferase long chain base subunit 3)
- SSH1 (slingshot protein phosphatase 1)
- TARS1 (threonyl-tRNA synthetase 1)
- TRPC4AP (transient receptor potential cation channel subfamily C member 4 associated protein)
- VPS13C (vacuolar protein sorting 13 homolog C)
- ZCCHC14 (zinc finger CCHC-type containing 14)
